# pharyngeal endoderm

Organism: Danio rerio
Source: FishEnrichr library Phenotype GeneRIF Predicted zscore
Set type: genes predicted for the term from their co-expression with genes already linked to it

Genes (75):
- ackr3b (atypical chemokine receptor 3b)
- ajuba (ajuba LIM protein)
- akt2 (AKT serine/threonine kinase 2)
- alcamb (activated leukocyte cell adhesion molecule b)
- amotl2a (angiomotin like 2a)
- arf1 (ARF GTPase 1)
- boc (BOC cell adhesion associated, oncogene regulated)
- cd2ap (CD2 associated protein)
- cdh2 (cadherin 2, type 1, N-cadherin (neuronal))
- cdkn1ca (cyclin dependent kinase inhibitor 1Ca)
- cdon (cell adhesion associated, oncogene regulated)
- cemip2 (cell migration inducing hyaluronidase 2)
- cldne (claudin e)
- col18a1a (collagen type XVIII alpha 1 chain a)
- col1a1b (collagen, type I, alpha 1b)
- col4a5 (collagen type IV alpha 5 chain)
- col4a6 (collagen, type IV, alpha 6)
- creb3l2 (cAMP responsive element binding protein 3 like 2)
- cxcl12b (C-X-C motif chemokine ligand 12b)
- dld (deltaD)
- dlx3b (distal-less homeobox 3b)
- dusp6 (dual specificity phosphatase 6)
- efnb2b (ephrin B2b)
- epha4a (eph receptor A4a)
- ephb4b (eph receptor B4b)
- ewsr1a (EWS RNA binding protein 1a)
- fbn3 (fibrillin 3)
- fgf3 (fibroblast growth factor 3)
- fgfr1a (fibroblast growth factor receptor 1a)
- foxc1a (forkhead box C1a)
- foxc1b (forkhead box C1b)
- frem1b (Fras1 related extracellular matrix 1b)
- fzd2 (frizzled class receptor 2)
- fzd7a (frizzled class receptor 7a)
- gli1 (GLI family zinc finger 1)
- gli2a (GLI family zinc finger 2a)
- gli2b (GLI family zinc finger 2b)
- gpc4 (glypican 4)
- grhl1 (grainyhead like transcription factor 1)
- gsc (goosecoid)
- hoxd4a (homeobox D4a)
- id1 (inhibitor of DNA binding 1, HLH protein)
- igf2bp1 (insulin like growth factor 2 mRNA binding protein 1)
- ism1 (isthmin 1)
- jam3b (junctional adhesion molecule 3b)
- jupa (junction plakoglobin a)
- krt8 (keratin 8)
- lama5 (laminin subunit alpha 5)
- lamb1a (laminin subunit beta 1a)
- lfng (LFNG O-fucosylpeptide 3-beta-N-acetylglucosaminyltransferase)
- lum (lumican)
- meis3 (myeloid ecotropic viral integration site 3)
- net1 (neuroepithelial cell transforming 1)
- nog1 (noggin 1)
- notch3 (notch receptor 3)
- nrarpa (NOTCH regulated ankyrin repeat protein a)
- pard6gb (par-6 family cell polarity regulator gamma b)
- pcdh18b (protocadherin 18b)
- plod1a (procollagen-lysine, 2-oxoglutarate 5-dioxygenase 1a)
- ptch2 (patched 2)
- sec31a (SEC31 homolog A, COPII coat complex component)
- smarca4a (SWI/SNF related BAF chromatin remodeling complex subunit ATPase 4a)
- smo (smoothened, frizzled class receptor)
- sox9a (SRY-box transcription factor 9a)
- sulf1 (sulfatase 1)
- tfap2a (transcription factor AP-2 alpha)
- tfap2c (transcription factor AP-2 gamma (activating enhancer binding protein 2 gamma))
- tp63 (tumor protein p63)
- vangl2 (VANGL planar cell polarity protein 2)
- vclb (vinculin b)
- wls (Wnt ligand secretion mediator)
- wnt5b (wingless-type MMTV integration site family, member 5b)
- yap1 (Yes1 associated transcriptional regulator)
- ybx1 (Y box binding protein 1)
- znf503 (zinc finger protein 503)
